Organism: Rattus norvegicus
Source: miEAA, GO Annotations indirect mature

microRNAs (4):
- rno-let-7a-5p
- rno-miR-18a-5p
- rno-miR-193b-3p
- rno-miR-29a-3p

microRNA set: detection of mechanical stimulus involved in sensory perception of sound (GO:0050910)
